Organism: Caenorhabditis elegans
Source: Alliance of Genome Resources disease annotations
Evidence codes: IEA electronic annotation

Associated genes (2):
- exc-7 (RRM domain-containing protein): marker via orthology, IEA based on Elavl4 (Rno)
- unc-62 (Homeobox protein unc-62): implicated via orthology, IEA based on MEIS2 (Hsa)

Further genes annotated to more specific terms (8):
C06C3.3, fkh-7, nlr-1, stim-1, zyg-8, orai-1, snn-1, T02C1.2

Disease: learning disability
A specific developmental disorder that involves difficulty in scholastic skills such as reading, writing, spelling, reasoning, recalling and/or organizing information resulting from the brain's inability to receive and process information.
Identifier: DOID:8927
Synonyms: academic skill disorder; adult learning disorder; adult learning disorders; Developmental Academic Disorder; Developmental Academic Disorders; Developmental Disorders of Scholastic Skills
Parent terms: is a specific developmental disorder; is a communication disorder; is a Neurodevelopmental Disorders
Child terms with annotated genes: Riddle syndrome (1); reading disorder (6); Epilepsy, X-linked, with or without impaired intellectual development and dysmorphic features (1)
